Gene list: Gastritis, Atrophic
Species: Homo sapiens
Database: Enrichr library DisGeNET
Set type: genes associated with a disease
Resource: https://www.disgenet.org

Genes (126):
A2ML1 ABCB6 ABO AHR AICDA AIRE AKT1 APBA2 APC AREG BCL2 CBLIF CCKBR CCL2 CD44 CDH1 CDKN2A CDX1 CDX2 CLDN18 CXCL8 CYP2C19 CYP2E1 DDB2 DNMT1
EGFR ERCC6 ERCC8 FHIT FOXJ1 GAB1 GAD1 GAST GHRL GJB2 GKN1 GNA12 GRN GSTM1 GSTT1 HLA-DQA1 HLA-DRB1 HPGD HSPB1 HSPB2 HSPB3 HT IL10 IL13 IL1A
IL1B IL1RN IL2 IL4 IL4R KRAS LEP LTA MAG MDM2 MEN1 MGST1 MIR137 MIR146A MIR29C MIRLET7A1 MIRLET7A2 MIRLET7C MIRLET7I MPO MT-CO2 MUC1 MUC2 MUC5B MUC6
MZF1 NAGLU NBAS NKX2-1 NOX1 NOXO1 NR1H2 ODC1 OGG1 PDC PDLIM7 PGA3 PGC PLCE1 PNPLA4 PRKCH PSCA PTEN PTGS2 PTPN11 RAB27A RALGAPB RASSF10 RBM45 RUNX3
S100A8 SAT2 SCN7A SERPINA1 SFXN1 SHH SLC30A10 SLC30A8 SMOX SOD1 SOD2 SPP1 TFF1 TFF2 TGFA TLR1 TLR2 TLR4 TNF TP53 TPO TTF1 UFM1 VEGFA XPA
XPC
